# hsa-miR-26b

Organism: Homo sapiens
Source: Harmonizome dataset TargetScan Predicted Nonconserved microRNA Targets
Set type: microRNA
Association: target gene-microRNA associations predicted using nonconserved miRNA seed sequences
Measurement: association by computational motif search

microRNA 26b. microRNAs (miRNAs) are short (20-24 nt) non-coding RNAs that are involved in post-transcriptional regulation of gene expression in multicellular organisms by affecting both the stability and translation of mRNAs. miRNAs are transcribed by RNA polymerase II as part of capped and polyadenylated primary transcripts (pri-miRNAs) that can be either protein-coding or non-coding. The primary transcript is cleaved by the Drosha ribonuclease III enzyme to produce an approximately 70-nt stem-loop precursor miRNA (pre-miRNA), which is further cleaved by the cytoplasmic Dicer ribonuclease to generate the mature miRNA and antisense miRNA star (miRNA*) products. The mature miRNA is incorporated into a RNA-induced silencing complex (RISC), which recognizes target mRNAs through imperfect base pairing with the miRNA and most commonly results in translational inhibition or destabilization of the target mRNA. The RefSeq represents the predicted microRNA stem-loop. [provided by RefSeq, Sep 2009] (NCBI Entrez Gene Database, 407017)

Genes (327):
ART3, PARP14, FANCF, IQCJ, MCUR1, BAG4, MTERF4, ZNF679, SFPQ, RHD, NSF, TFAM, SPATA6, IL18R1, NT5DC1, B3GNT5, PCNA, MRPL1, TAF2, HSD17B6, ZNF44, EREG, CTXN3, SPDYE5, SLC5A1,
LRRC2, EPB41L3, FGF14, TDRD7, MTTP, FAM184B, BCO2, NT5C1B-RDH14, ZNF407, ZNF326, PPP2R3C, MPP7, RPP30, ACADM, ARPC3, ZNF236, FRZB, TBCC, SCAPER, PMP2, IMPA1, SUPT3H, SEMA4D, BCCIP, SF3A1,
FNDC1, FRMD4B, UMPS, KRTAP7-1, UBA5, FKTN, HERC2, SPATA46, TTLL2, MLLT10, DDX52, GBP1, NEK1, SATB1, RFK, DTD2, TAP1, MLANA, FMO5, HLA-DPB1, KDM4C, CDV3, ADGRG7, COXFA4, ZNF235,
SP100, FGL2, UQCRFS1, SELP, RALYL, SEMA6C, C1orf53, RAB18, TUBB2B, MMP21, MDH1B, PTBP3, TRPM8, KIF27, CREBRF, ARAP2, C1orf94, CRADD, LAMA1, TESMIN, OAF, ANKRD28, ESCO1, CHCHD7, BBS7,
LINC01205, ZNF449, SRPRB, DZIP3, RCN2, ZNF268, ECHDC2, STK36, RAB39B, SERPINA10, COMMD9, LSM2, CALCA, FGF21, ZNF721, THAP9, GBP3, SHFL, KPNA1, FAT1, PALLD, SLC12A1, PATL1, HEATR5A, DNAAF6,
RIDA, C1S, MALT1, CNTNAP3, CNTNAP3B, INSC, COX18, SLTM, AP5B1, TJP2, FOXO1, ESYT3, FCRL6, SNX20, WDR33, PCLO, USH2A, ATM, TRMT10A, FUBP1, THUMPD3, ZNF286B, TRIM65, VMA21, SPAG8,
MSH3, SPRING1, POLR3G, KIN, SLC22A9, LILRA6, DNMBP, TRAPPC2, MNS1, SCN9A, SUSD3, CLDND1, ZNF492, ZNF547, THAP5, ENOSF1, TM7SF3, RAD51B, SIM2, SLBP, EPCAM, MPPE1, ZNF98, TTPA, CHST12,
EFTUD2, CPSF3, CFAP58, G6PC1, FAN1, MINPP1, PFN4, LAP3, CHRNB1, OSGIN2, PGM2, METTL4, MTMR6, CENPBD1P, NUDT19, ASCC3, TSEN2, AEBP2, GPC4, FCAR, SPRYD7, CIPC, ENPP4, ANKRD34C, WEE1,
SH2D4A, CRP, RBM44, ZNF273, DIMT1, FEN1, ZNF484, PEX12, ATRN, GABRB2, CARF, ACSS1, PRMT2, KRT10-AS1, ZNF286A, NECAB1, RBM17, RUFY2, UPRT, BRWD1, KIF18A, DNPEP, NDFIP2, TXLNG, DSG3,
SMIM17, ZNF718, DOCK4, SLC2A13, ACKR4, C8orf44, ZBTB33, CDC73, GRTP1, LYPD1, SARDH, BLTP3A, MYH15, PPIL6, SHANK2, CHORDC1, RNGTT, EPM2AIP1, SLC35A5, GPSM2, TSPYL4, UACA, TMEM38B, SLC5A8, POF1B,
USP32, CLIC5, DMD, SPESP1, CEP76, ZMYND12, KCNMB4, TBC1D23, ARMH4, IARS1, DDX4, SMG8, SFTPB, WDR20, SASS6, SLC22A5, SRSF3, SRSF6, GALNT3, SELENOF, CWC15, FAM8A1, XPO4, PNRC2, IL2RA,
TYW3, LDAH, TMEM42, ZNF680, SLC41A3, RNF186, GRPR, ZNF320, ACTN2, RAPGEF6, MCOLN3, DBF4B, CA2, GK, DENND1B, YAF2, PNISR, TMEM202, FNIP2, ZNF92, CFAP45, TRANK1, ZNF430, GNPNAT1, DSG1,
SLX1A, STX11, F2RL1, IFT81, CNOT4, SLX1B, C1GALT1, COL4A2, INPP5B, TSPAN5, TMEM69, CDS1, ANKRD34B, ZYG11A, PNRC1, LEPROTL1, DNAJC21, DYNAP, PCMTD1, RANBP2, ATP11C, HTR2A, LARP4, CPNE3, DUXA,
ENTPD3, RANBP6

Link: http://www.targetscan.org/cgi-bin/targetscan/vert_70/targetscan.cgi?mirg=hsa-miR-26b
